Fibrous dysplasia of bone
Homo sapiens, Human Phenotype Ontology gene annotations

replacement of normal bone with abnormal, structurally unsound fibro-osseous tissue, with concomitant obliteration of the hematopoietic bone marrow. The fibrous tissue is rich in fibroblast-like cells that express markers of early stages of osteogenic maturation

Identifier: HP:0010734
Synonyms: Fibrous dysplasia of the bones
Parent terms: is a Abnormal bone structure
Child terms with annotated genes: Polyostotic fibrous dysplasia (1); Monostotic fibrous dysplasia (1)

Genes with this phenotype in their diseases (1):
- GNAS (GNAS complex locus): McCune-Albright syndrome (ORPHA:562, frequent); Mazabraud syndrome (ORPHA:57782, very frequent)
